Organism: Mus musculus
Source: MSigDB 2026.2.Mm, GO biological process

Members (113):
Abr, Adcyap1, Akt2, Als2, Amph, Apc2, Arap1, Arhgap11a, Arhgap24, Arhgap35, Arhgap42, Arhgef16, Arhgef19, Arhgef5, Arhgef7, Asap3, Bcar3, Bcr, Bin1, Ccdc125, Coro1c, Crk, Crkl, Dab2ip, Dennd1a,
Dennd1b, Dock10, Dock11, Dock8, Dock9, Ect2, Epha2, Evi5, Evi5l, Ezh2, F2rl1, Gnao1, Grhl3, Icam1, Iqsec3, Itga6, Itgb1, Kalrn, Map2k1, Mex3b, Mmut, Mtss2, Myo9b, Ndel1, Nedd9,
Net1, Nf1, Ntrk1, Odam, Pip5k1a, Plxnb1, Prex1, Prtn3, Ptk2b, Rab11fip2, Rack1, Ralbp1, Ralgapa1, Ralgapa2, Ralgapb, Rangap1, Rap1a, Rap1gap, Rap1gds1, Rapgef1, Rapgef2, Rapgef3, Rasgrf1, Rasgrp1, Rasgrp2,
Rcc2, Rgma, Rgn, Rgp1, Rgs1, Rgs10, Rgs14, Rgs16, Rgs4, Rgs6, Rgs7, Rgs8, Rhog, Ric1, Rtn4r, S100a10, S1pr1, Scrib, Sema4d, Sgsm3, Sh3bp1, Sipa1l1, Snx13, Snx18, Snx9,
Srgap2, Syde1, Tbc1d2, Tbc1d20, Tbc1d30, Tbc1d7, Thy1, Tiam1, Tsc1, Usp17le, Usp6nl, Vav1, Zc3h15

Gene list: GOBP_POSITIVE_REGULATION_OF_GTPASE_ACTIVITY
positive regulation of GTPase activity
Exact source: GO:0043547
